Organism: Bos taurus
Source: Gene Ontology annotations
Aspect: biological process
Evidence codes: IEA electronic annotation; ISS sequence or structural similarity

Genes annotated directly (2):
- MTCH2 (mitochondrial carrier 2): involved in, ISS; IEA
- PTN (pleiotrophin): involved in, ISS

Genes annotated directly: involved in, IEA (4):
- HOXB4 (homeobox B4)
- NUDT21 (nudix hydrolase 21)
- SIRT6 (sirtuin 6)
- TCF15 (transcription factor 15)

Further genes annotated to more specific terms (5):
- DHX36 (DEAH-box helicase 36)
- FOXC1 (forkhead box C1)
- NR6A1 (nuclear receptor subfamily 6 group A member 1)
- SOX9 (SRY-box transcription factor 9)
- TGFB2 (transforming growth factor beta 2)

GO term: positive regulation of stem cell differentiation
Any process that activates or increases the frequency, rate or extent of stem cell differentiation.
Identifier: GO:2000738
Parent terms: is a positive regulation of cell differentiation; is a regulation of stem cell differentiation
Regulates: positively regulates stem cell differentiation
Child terms with annotated genes: positive regulation of cardioblast differentiation (2); positive regulation of hematopoietic stem cell differentiation (1); positive regulation of mesenchymal stem cell differentiation (2)
